microRNA set: response to fibroblast growth factor
Species: Homo sapiens
Database: miEAA, miRPathDB GO Biological process mature

microRNAs (24):
- hsa-miR-1-3p
- hsa-miR-124-3p
- hsa-miR-132-3p
- hsa-miR-133b
- hsa-miR-140-5p
- hsa-miR-143-3p
- hsa-miR-155-5p
- hsa-miR-15b-5p
- hsa-miR-200a-5p
- hsa-miR-206
- hsa-miR-214-3p
- hsa-miR-27a-3p
- hsa-miR-29c-5p
- hsa-miR-30a-3p
- hsa-miR-30a-5p
- hsa-miR-31-3p
- hsa-miR-424-5p
- hsa-miR-451a
- hsa-miR-4675
- hsa-miR-4741
- hsa-miR-487b-3p
- hsa-miR-497-5p
- hsa-miR-516a-3p
- hsa-miR-647
